positive regulation of protein phosphorylation (GO:0001934)
Saccharomyces cerevisiae, YeastEnrichr library GO Biological Process 2018

Set type: genes annotated to a Gene Ontology biological process

Genes (19):
CTK2 RPP1A CDC11 ELM1 DBF4 ASC1 MOB2 NPR2 CDC12 RPP1B SSN8 SSK1 ATG11 DPB11 STE5 CCL1 RPP2B BUR2 SSP2
